response to thyroid hormone
Danio rerio, Gene Ontology annotations

A change in state or activity of a cell or an organism (in terms of movement, secretion, enzyme production, gene expression, etc.) as a result of a thyroid hormone stimulus.

Identifier: GO:0097066
Synonyms: response to thyroid hormone stimulus
Parent terms: is a response to hormone
Child terms with annotated genes: cellular response to thyroid hormone stimulus (2)
Aspect: biological process
Evidence codes: IDA direct assay

Genes annotated directly (1):
- foxd3 (forkhead box D3): acts upstream of or within, IDA PMID:27832141

Further genes annotated to more specific terms (2):
- med1 (mediator complex subunit 1)
- med1l (mediator complex subunit 1-like)
